hydrogen peroxide metabolic process
Sus scrofa, Gene Ontology annotations

The chemical reactions and pathways involving hydrogen peroxide (H2O2), a potentially harmful byproduct of aerobic cellular respiration which can cause damage to DNA.

Identifier: GO:0042743
Synonyms: H2O2 metabolic process; hydrogen peroxide metabolism
Parent terms: is a reactive oxygen species metabolic process
Child terms with annotated genes: hydrogen peroxide catabolic process (11); hydrogen peroxide biosynthetic process (5); detoxification of hydrogen peroxide (1)
Aspect: biological process
Evidence codes: IEA electronic annotation

Genes annotated directly (1):
- NOX1 (NADPH oxidase 1): involved in, IEA

Further genes annotated to more specific terms (16):
- ACOX1 (acyl-CoA oxidase 1)
- APOA4 (apolipoprotein A4)
- CAT (catalase)
- DUOX1 (dual oxidase 1)
- DUOXA1 (dual oxidase maturation factor 1)
- DUOXA2 (dual oxidase maturation factor 2)
- EPX (eosinophil peroxidase)
- GPX1 (glutathione peroxidase 1)
- GPX3 (glutathione peroxidase 3)
- LPO (lactoperoxidase)
- MPO (myeloperoxidase)
- PRDX2 (peroxiredoxin 2)
- PRDX4 (peroxiredoxin 4)
- PRDX5 (peroxiredoxin 5)
- PXDN (peroxidasin)
- SOD1 (superoxide dismutase 1)
